Set: mir541
Organism: Homo sapiens
Source: Harmonizome dataset GeneRIF Biological Term Annotations
Set type: biological term
Association: gene-biological term associations from literature-supported statements describing functions of genes
Measurement: association by literature curation
microRNA 541. microRNAs (miRNAs) are short (20-24 nt) non-coding RNAs that are involved in post-transcriptional regulation of gene expression in multicellular organisms by affecting both the stability and translation of mRNAs. miRNAs are transcribed by RNA polymerase II as part of capped and polyadenylated primary transcripts (pri-miRNAs) that can be either protein-coding or non-coding. The primary transcript is cleaved by the Drosha ribonuclease III enzyme to produce an approximately 70-nt stem-loop precursor miRNA (pre-miRNA), which is further cleaved by the cytoplasmic Dicer ribonuclease to generate the mature miRNA and antisense miRNA star (miRNA*) products. The mature miRNA is incorporated into a RNA-induced silencing complex (RISC), which recognizes target mRNAs through imperfect base pairing with the miRNA and most commonly results in translational inhibition or destabilization of the target mRNA. The RefSeq represents the predicted microRNA stem-loop. [provided by RefSeq, Sep 2009] (NCBI Entrez Gene Database, 100126308)

Genes (2):
MIR30A MIR541
